GO term: cytosolic mRNA polyadenylation
Species: Rattus norvegicus
Database: Gene Ontology annotations
Description: Any process by which dormant, translationally inactive mRNAs become activated, or mRNAs become stabilized, via the elongation of their poly(A) tails in the cytosol.
Identifier: GO:0180011
Parent terms: is a mRNA metabolic process
Aspect: biological process
Evidence codes: ISO sequence orthology

Genes annotated directly: acts upstream of or within, ISO (4):
- Aplp1 (amyloid beta precursor like protein 1)
- App (amyloid beta precursor protein)
- Pabpc1l (poly(A) binding protein, cytoplasmic 1-like)
- Papola (poly (A) polymerase alpha)
